# one-carbon metabolic process

Organism: Macaca mulatta
Source: Gene Ontology annotations
Aspect: biological process
Evidence codes: IBA biological aspect of ancestor; IEA electronic annotation

The chemical reactions and pathways involving the transfer of one-carbon units in various oxidation states.

Genes annotated directly (1):
- GNMT (glycine N-methyltransferase): involved in, IBA

Genes annotated directly: involved in, IEA (4):
- ALDH1L1 (aldehyde dehydrogenase 1 family member L1)
- ALDH1L2 (aldehyde dehydrogenase 1 family member L2)
- SHMT1 (serine hydroxymethyltransferase 1)
- SHMT2 (serine hydroxymethyltransferase 2)

Further genes annotated to more specific terms (7):
MTHFD1 MTHFD1L MTHFD2 MTHFD2L MTHFR MTHFS TYMS

Identifier: GO:0006730
Synonyms: one carbon metabolic process; one carbon metabolism; one-carbon metabolism; one-carbon transfer metabolic process; one-carbon transfer metabolism
Parent terms: is a small molecule metabolic process
Child terms with annotated genes: tetrahydrofolate interconversion (10)
